Organism: Rattus norvegicus
Source: Alliance of Genome Resources disease annotations
Evidence codes: IEA electronic annotation

Associated genes (1):
- Cacna1a (calcium voltage-gated channel subunit alpha1 A): implicated via orthology, IEA based on Cacna1a (Mmu)

Further genes annotated to more specific terms (15):
- Cacna1h (calcium voltage-gated channel subunit alpha1 H)
- Cacng2 (calcium voltage-gated channel auxiliary subunit gamma 2)
- Cacng3 (calcium voltage-gated channel auxiliary subunit gamma 3)
- Dgkd (diacylglycerol kinase, delta)
- Gabra1 (gamma-aminobutyric acid type A receptor subunit alpha 1)
- Gabrb3 (gamma-aminobutyric acid type A receptor subunit beta 3)
- Gabrg2 (gamma-aminobutyric acid type A receptor subunit gamma 2)
- Glud1 (glutamate dehydrogenase 1)
- Grik1 (glutamate ionotropic receptor kainate type subunit 1)
- Hcn1 (hyperpolarization-activated cyclic nucleotide-gated potassium channel 1)
- Htr7 (5-hydroxytryptamine receptor 7)
- Lgi4 (leucine-rich repeat LGI family, member 4)
- Mmp9 (matrix metallopeptidase 9)
- Slc2a1 (solute carrier family 2 member 1)
- Tbc1d24 (TBC1 domain family, member 24)

Disease: childhood electroclinical syndrome
An electroclinical syndrome with onset in childhood between one and 12 years of age.
Identifier: DOID:0050704
Parent terms: is a absence epilepsy
Child terms with annotated genes: Lennox-Gastaut syndrome (2); childhood absence epilepsy (14); benign epilepsy with centrotemporal spikes (1)
